Organism: Homo sapiens
Source: miEAA, GO Annotations indirect mature

microRNAs (8):
hsa-miR-1-3p hsa-miR-130b-3p hsa-miR-335-5p hsa-miR-34a-5p hsa-miR-3943 hsa-miR-4763-5p hsa-miR-6890-3p hsa-miR-6894-3p

microRNA set: regulation of vascular endothelial growth factor signaling pathway (GO:1900746)
